Proteins Involved in Cholesteatoma
Homo sapiens, Enrichr library Elsevier Pathway Collection

Set type: genes taking part in a curated pathway
Resource: http://www.transgene.ru/disease-pathways/

Genes (37):
AREG, BMP2, BMP6, CAMP, CCL27, CTSK, CXCL8, CYLD, DEFB1, DEFB4A, EGF, ERBB4, EREG, FGF7, FGFR2, FOS, HSP90B1, HSPA5, ICAM1, IL1A, IL6, LCN2, MMP9, MYC, PGF,
PPARG, SPP1, TCN1, TERT, TGFA, TGFB1, TLR2, TLR4, TNF, TNFRSF11A, TNFSF11, VEGFA
